neural fold elevation formation
Sus scrofa, Gene Ontology annotations

The process in which the lateral borders of the neural plate begin to migrate upwards to form the neural folds, caused by the proliferation of the underlying mesoderm.

Identifier: GO:0021502
Parent terms: is a anatomical structure formation involved in morphogenesis; part of neural fold formation
Aspect: biological process
Evidence codes: IEA electronic annotation

Genes annotated directly (1):
- BMP7 (bone morphogenetic protein 7): involved in, IEA
